Organism: Homo sapiens
Source: Enrichr library Rummagene signatures
Set type: gene sets mined from supplementary tables of open-access papers
Resource: https://rummagene.com/

Labelled up (167):
THBS1, CD274, BBOF1, ATP6V0A1, CXCL10, INPP5F, GADD45A, CXCL1, FUCA1, EPHA5, BMP2, SLC35B3, CFB, IER3, PDK4, PBXIP1, RPS27A, BRD3, GDF15, PLOD2, DNER, ING2, TNFRSF10B, RNF128, NOMO2,
NT5E, C3, SYF2, PDK2, SAT1, CELSR3, BDH2, PAPPA, KIFC2, HBEGF, ICAM1, CNNM1, YPEL2, HSPG2, LAMB3, ADAMTS12, SLC1A1, SERPING1, DYRK1B, RNF170, RNF150, TCIM, AMIGO2, PCDHB16, ULBP1,
TNFRSF10C, FLT1, PHYH, CCND2, HBD, TNFRSF10A, BDKRB2, NKX3-1, SEMA3C, NRG1, TENM1, NOMO1, SLC7A2, DGLUCY, CNTNAP1, PCDHB9, CXCL3, HMCN1, NOMO3, MASP1, PRKAB2, KCNJ2, FBXO32, COL11A1, FLRT3,
STYK1, CXCL6, IL1B, TGFBI, RASGRP1, COL4A1, ROM1, MAP1LC3B2, PLXNB3, IGFBP7, ULBP3, TXNIP, SLC25A19, CRISPLD1, ANGPTL4, FZD8, TYSND1, STC2, PCDHB14, SREBF1, IL24, SERPINB2, JAGN1, CTSS, BMPER,
IL1A, TNFSF18, QPCT, ATP8A1, TSPAN31, COL7A1, FBN1, MACROD1, SERPINA3, PCDHB10, IGFBP3, IL6, LAMA1, PIK3IP1, FN1, SLC22A4, PCDH1, MAP1LC3B, LRP1, ATRNL1, PSAP, ABCA2, WNT16, HTR7, RASGRP3,
RNASE4, LMCD1, CXCL5, SRPX2, TMEM170B, TGFB2, ANKRD1, GM2A, CEACAM21, UNC79, ELMOD1, CXCL2, ABI3BP, EDN1, NDFIP2, HBB, LRRC28, TMX2, ICAM5, CDCP1, HSD17B6, GANC, KYNU, TRAPPC2, GRIA1,
SYNPO2, SEMA6A, ADAM9, INHBA, IGF2R, NFE2L3, NR3C2, SEMA6D, MYPN, MYO1D, GAS6, TNFRSF10D, STC1, ULBP2, SERPINE2, BIRC3, ABCB1

Set: PMC10014068-ACEL-22-e13766-s001.xlsx-Replicative Senescence Up-Replicative Senescence IMR90
Study: PMC10014068
